# migraine with aura

Organism: Homo sapiens
Source: Harmonizome dataset GWASdb SNP-Phenotype Associations
Set type: phenotype
Association: gene-phenotype associations by manual GWAS curation
Measurement: genetic association by data aggregation from genome-wide association and other genetic association studies

A migraine characterized by migraine headache which is preceded or accompanied by a transient focal neurological phenomenon. (Human Disease Ontology, DOID_10024)

Genes (20):
- TRPM8 (transient receptor potential cation channel subfamily M member 8)
- ADARB2 (adenosine deaminase RNA specific B2 (inactive))
- NEDD4L (NEDD4 like E3 ubiquitin protein ligase)
- VSTM4 (V-set and transmembrane domain containing 4)
- CTIF (cap binding complex dependent translation initiation factor)
- LIMCH1 (LIM and calponin homology domains 1)
- GFRA1 (GDNF family receptor alpha 1)
- CHRM2 (cholinergic receptor muscarinic 2)
- ACTN4 (actinin alpha 4)
- SMYD3 (SET and MYND domain containing 3)
- SLC35D2 (solute carrier family 35 member D2)
- BPIFC (BPI fold containing family C)
- FBN2 (fibrillin 2)
- NBEA (neurobeachin)
- LRP1 (LDL receptor related protein 1)
- FOXP1 (forkhead box P1)
- KSR2 (kinase suppressor of ras 2)
- IRAG1 (inositol 1,4,5-triphosphate receptor associated 1)
- PRDM16 (PR/SET domain 16)
- SORBS1 (sorbin and SH3 domain containing 1)

Link: http://jjwanglab.org/gwasdb/gwasdb2/gwasdb2/go_trait/HP:0002077
